epidermal growth factor receptor binding
Xenopus tropicalis, Gene Ontology annotations

Binding to an epidermal growth factor receptor.

Identifier: GO:0005154
Synonyms: EGF receptor binding; EGFR binding; TGF-alpha receptor binding; TGFalpha receptor binding; transforming growth factor alpha receptor binding
Parent terms: is a growth factor receptor binding
Aspect: molecular function
Evidence codes: IBA biological aspect of ancestor; ISS sequence or structural similarity

Genes annotated directly (1):
- grb2 (growth factor receptor bound protein 2): enables, ISS; IBA

Genes annotated directly: enables, IBA (8):
areg, btc, erbb4, grap, hbegf, sla, sla2, tgfa
